GO term: microtubule lateral binding
Species: Rattus norvegicus
Database: Gene Ontology annotations
Description: Binding to the side of a microtubule.
Identifier: GO:0099609
Parent terms: is a microtubule binding
Aspect: molecular function
Evidence codes: IMP mutant phenotype; ISO sequence orthology

Genes annotated directly (2):
- Kif5b (kinesin family member 5B): enables, IMP PMID:15147841
- Mapt (microtubule-associated protein tau): enables, ISO
